Organism: Homo sapiens
Source: miEAA, GO Annotations indirect mature (part 2 of 2)

microRNAs, continued:
hsa-miR-4718, hsa-miR-4719, hsa-miR-4720-3p, hsa-miR-4720-5p, hsa-miR-4721, hsa-miR-4722-3p, hsa-miR-4722-5p, hsa-miR-4723-3p, hsa-miR-4723-5p, hsa-miR-4724-5p, hsa-miR-4725-3p, hsa-miR-4725-5p, hsa-miR-4726-3p, hsa-miR-4726-5p, hsa-miR-4727-3p, hsa-miR-4727-5p, hsa-miR-4728-3p, hsa-miR-4728-5p, hsa-miR-4729, hsa-miR-4731-3p, hsa-miR-4731-5p, hsa-miR-4732-3p, hsa-miR-4732-5p, hsa-miR-4733-3p, hsa-miR-4733-5p,
hsa-miR-4734, hsa-miR-4735-3p, hsa-miR-4735-5p, hsa-miR-4736, hsa-miR-4738-3p, hsa-miR-4738-5p, hsa-miR-4739, hsa-miR-4740-3p, hsa-miR-4740-5p, hsa-miR-4741, hsa-miR-4742-3p, hsa-miR-4742-5p, hsa-miR-4743-3p, hsa-miR-4743-5p, hsa-miR-4744, hsa-miR-4745-3p, hsa-miR-4745-5p, hsa-miR-4746-3p, hsa-miR-4747-5p, hsa-miR-4748, hsa-miR-4749-3p, hsa-miR-4749-5p, hsa-miR-4750-3p, hsa-miR-4751, hsa-miR-4752,
hsa-miR-4753-3p, hsa-miR-4753-5p, hsa-miR-4755-3p, hsa-miR-4755-5p, hsa-miR-4756-3p, hsa-miR-4756-5p, hsa-miR-4757-5p, hsa-miR-4758-3p, hsa-miR-4758-5p, hsa-miR-4759, hsa-miR-4760-3p, hsa-miR-4760-5p, hsa-miR-4761-5p, hsa-miR-4762-3p, hsa-miR-4762-5p, hsa-miR-4763-3p, hsa-miR-4763-5p, hsa-miR-4764-3p, hsa-miR-4764-5p, hsa-miR-4765, hsa-miR-4766-3p, hsa-miR-4766-5p, hsa-miR-4767, hsa-miR-4768-3p, hsa-miR-4768-5p,
hsa-miR-4769-3p, hsa-miR-4769-5p, hsa-miR-4770, hsa-miR-4771, hsa-miR-4772-3p, hsa-miR-4772-5p, hsa-miR-4773, hsa-miR-4774-3p, hsa-miR-4774-5p, hsa-miR-4775, hsa-miR-4776-3p, hsa-miR-4777-3p, hsa-miR-4777-5p, hsa-miR-4778-3p, hsa-miR-4778-5p, hsa-miR-4779, hsa-miR-4780, hsa-miR-4781-3p, hsa-miR-4781-5p, hsa-miR-4782-3p, hsa-miR-4782-5p, hsa-miR-4783-3p, hsa-miR-4784, hsa-miR-4786-3p, hsa-miR-4786-5p,
hsa-miR-4787-5p, hsa-miR-4789-3p, hsa-miR-4789-5p, hsa-miR-4790-3p, hsa-miR-4790-5p, hsa-miR-4791, hsa-miR-4793-3p, hsa-miR-4793-5p, hsa-miR-4794, hsa-miR-4795-3p, hsa-miR-4795-5p, hsa-miR-4796-3p, hsa-miR-4796-5p, hsa-miR-4797-3p, hsa-miR-4797-5p, hsa-miR-4798-3p, hsa-miR-4798-5p, hsa-miR-4799-3p, hsa-miR-4799-5p, hsa-miR-4801, hsa-miR-4802-3p, hsa-miR-4802-5p, hsa-miR-4803, hsa-miR-4804-3p, hsa-miR-4804-5p,
hsa-miR-483-3p, hsa-miR-483-5p, hsa-miR-484, hsa-miR-485-3p, hsa-miR-485-5p, hsa-miR-486-3p, hsa-miR-486-5p, hsa-miR-487a-3p, hsa-miR-487a-5p, hsa-miR-487b-3p, hsa-miR-487b-5p, hsa-miR-488-3p, hsa-miR-488-5p, hsa-miR-489-3p, hsa-miR-490-3p, hsa-miR-490-5p, hsa-miR-491-3p, hsa-miR-491-5p, hsa-miR-492, hsa-miR-493-3p, hsa-miR-493-5p, hsa-miR-494-3p, hsa-miR-494-5p, hsa-miR-495-3p, hsa-miR-495-5p,
hsa-miR-496, hsa-miR-497-3p, hsa-miR-497-5p, hsa-miR-498-5p, hsa-miR-4999-3p, hsa-miR-4999-5p, hsa-miR-499a-3p, hsa-miR-499a-5p, hsa-miR-499b-3p, hsa-miR-499b-5p, hsa-miR-5000-3p, hsa-miR-5000-5p, hsa-miR-5001-3p, hsa-miR-5001-5p, hsa-miR-5002-5p, hsa-miR-5003-3p, hsa-miR-5003-5p, hsa-miR-5004-3p, hsa-miR-5004-5p, hsa-miR-5006-3p, hsa-miR-5006-5p, hsa-miR-5007-3p, hsa-miR-5007-5p, hsa-miR-5008-3p, hsa-miR-5008-5p,
hsa-miR-5009-3p, hsa-miR-500a-3p, hsa-miR-500a-5p, hsa-miR-500b-3p, hsa-miR-500b-5p, hsa-miR-501-3p, hsa-miR-501-5p, hsa-miR-5010-3p, hsa-miR-5010-5p, hsa-miR-5011-3p, hsa-miR-5011-5p, hsa-miR-502-3p, hsa-miR-502-5p, hsa-miR-503-5p, hsa-miR-504-3p, hsa-miR-504-5p, hsa-miR-5047, hsa-miR-505-3p, hsa-miR-505-5p, hsa-miR-506-3p, hsa-miR-506-5p, hsa-miR-507, hsa-miR-508-3p, hsa-miR-508-5p, hsa-miR-5087,
hsa-miR-5088-3p, hsa-miR-5088-5p, hsa-miR-5089-3p, hsa-miR-5089-5p, hsa-miR-509-3-5p, hsa-miR-509-3p, hsa-miR-509-5p, hsa-miR-5090, hsa-miR-5092, hsa-miR-5093, hsa-miR-5094, hsa-miR-510-3p, hsa-miR-510-5p, hsa-miR-5100, hsa-miR-511-3p, hsa-miR-511-5p, hsa-miR-512-3p, hsa-miR-512-5p, hsa-miR-513a-3p, hsa-miR-513a-5p, hsa-miR-513b-3p, hsa-miR-513b-5p, hsa-miR-513c-3p, hsa-miR-513c-5p, hsa-miR-514a-3p,
hsa-miR-514a-5p, hsa-miR-514b-3p, hsa-miR-514b-5p, hsa-miR-515-3p, hsa-miR-515-5p, hsa-miR-516a-3p, hsa-miR-516a-5p, hsa-miR-516b-3p, hsa-miR-516b-5p, hsa-miR-517-5p, hsa-miR-5186, hsa-miR-5187-3p, hsa-miR-5187-5p, hsa-miR-5189-3p, hsa-miR-5189-5p, hsa-miR-518a-5p, hsa-miR-518c-5p, hsa-miR-518d-5p, hsa-miR-518e-5p, hsa-miR-518f-3p, hsa-miR-518f-5p, hsa-miR-5190, hsa-miR-5191, hsa-miR-5192, hsa-miR-5193,
hsa-miR-5194, hsa-miR-5195-3p, hsa-miR-5195-5p, hsa-miR-5196-3p, hsa-miR-5196-5p, hsa-miR-5197-3p, hsa-miR-5197-5p, hsa-miR-519a-3p, hsa-miR-519a-5p, hsa-miR-519b-3p, hsa-miR-519b-5p, hsa-miR-519c-3p, hsa-miR-519c-5p, hsa-miR-519d-3p, hsa-miR-519d-5p, hsa-miR-519e-3p, hsa-miR-519e-5p, hsa-miR-520a-3p, hsa-miR-520a-5p, hsa-miR-520b-3p, hsa-miR-520c-3p, hsa-miR-520c-5p, hsa-miR-520d-3p, hsa-miR-520d-5p, hsa-miR-520e-3p,
hsa-miR-520f-3p, hsa-miR-520f-5p, hsa-miR-520g-3p, hsa-miR-520h, hsa-miR-521, hsa-miR-522-3p, hsa-miR-522-5p, hsa-miR-523-3p, hsa-miR-523-5p, hsa-miR-524-5p, hsa-miR-525-5p, hsa-miR-526a-5p, hsa-miR-526b-3p, hsa-miR-526b-5p, hsa-miR-527, hsa-miR-532-3p, hsa-miR-532-5p, hsa-miR-539-3p, hsa-miR-539-5p, hsa-miR-541-3p, hsa-miR-541-5p, hsa-miR-542-3p, hsa-miR-542-5p, hsa-miR-543, hsa-miR-544a,
hsa-miR-544b, hsa-miR-545-3p, hsa-miR-545-5p, hsa-miR-548a-3p, hsa-miR-548a-5p, hsa-miR-548aa, hsa-miR-548ab, hsa-miR-548ac, hsa-miR-548ad-3p, hsa-miR-548ad-5p, hsa-miR-548ae-3p, hsa-miR-548ae-5p, hsa-miR-548ag, hsa-miR-548ah-3p, hsa-miR-548ah-5p, hsa-miR-548ai, hsa-miR-548aj-3p, hsa-miR-548aj-5p, hsa-miR-548ak, hsa-miR-548am-3p, hsa-miR-548am-5p, hsa-miR-548an, hsa-miR-548ao-3p, hsa-miR-548ao-5p, hsa-miR-548ap-3p,
hsa-miR-548ap-5p, hsa-miR-548aq-3p, hsa-miR-548aq-5p, hsa-miR-548ar-3p, hsa-miR-548ar-5p, hsa-miR-548as-3p, hsa-miR-548as-5p, hsa-miR-548at-3p, hsa-miR-548at-5p, hsa-miR-548au-3p, hsa-miR-548au-5p, hsa-miR-548av-3p, hsa-miR-548av-5p, hsa-miR-548aw, hsa-miR-548ax, hsa-miR-548ay-3p, hsa-miR-548ay-5p, hsa-miR-548az-3p, hsa-miR-548az-5p, hsa-miR-548b-3p, hsa-miR-548b-5p, hsa-miR-548ba, hsa-miR-548bb-3p, hsa-miR-548bb-5p, hsa-miR-548c-3p,
hsa-miR-548c-5p, hsa-miR-548d-3p, hsa-miR-548d-5p, hsa-miR-548e-3p, hsa-miR-548e-5p, hsa-miR-548f-3p, hsa-miR-548f-5p, hsa-miR-548g-3p, hsa-miR-548g-5p, hsa-miR-548h-3p, hsa-miR-548h-5p, hsa-miR-548i, hsa-miR-548j-3p, hsa-miR-548j-5p, hsa-miR-548k, hsa-miR-548l, hsa-miR-548m, hsa-miR-548n, hsa-miR-548o-3p, hsa-miR-548o-5p, hsa-miR-548p, hsa-miR-548s, hsa-miR-548t-3p, hsa-miR-548t-5p, hsa-miR-548u,
hsa-miR-548v, hsa-miR-548w, hsa-miR-548x-3p, hsa-miR-548x-5p, hsa-miR-548y, hsa-miR-548z, hsa-miR-549a-3p, hsa-miR-550a-3-5p, hsa-miR-550a-3p, hsa-miR-550a-5p, hsa-miR-550b-2-5p, hsa-miR-551a, hsa-miR-551b-3p, hsa-miR-551b-5p, hsa-miR-552-3p, hsa-miR-552-5p, hsa-miR-555, hsa-miR-556-3p, hsa-miR-556-5p, hsa-miR-557, hsa-miR-5571-3p, hsa-miR-5571-5p, hsa-miR-5572, hsa-miR-5579-5p, hsa-miR-558,
hsa-miR-5580-3p, hsa-miR-5580-5p, hsa-miR-5581-3p, hsa-miR-5581-5p, hsa-miR-5582-3p, hsa-miR-5582-5p, hsa-miR-5583-3p, hsa-miR-5583-5p, hsa-miR-5584-3p, hsa-miR-5584-5p, hsa-miR-5585-3p, hsa-miR-5586-3p, hsa-miR-5586-5p, hsa-miR-5587-3p, hsa-miR-5587-5p, hsa-miR-5588-3p, hsa-miR-5588-5p, hsa-miR-5589-3p, hsa-miR-5589-5p, hsa-miR-559, hsa-miR-5590-3p, hsa-miR-5590-5p, hsa-miR-5591-3p, hsa-miR-5591-5p, hsa-miR-561-3p,
hsa-miR-561-5p, hsa-miR-562, hsa-miR-564, hsa-miR-567, hsa-miR-568, hsa-miR-5680, hsa-miR-5681a, hsa-miR-5681b, hsa-miR-5682, hsa-miR-5683, hsa-miR-5684, hsa-miR-5685, hsa-miR-5687, hsa-miR-5688, hsa-miR-5689, hsa-miR-569, hsa-miR-5690, hsa-miR-5691, hsa-miR-5692a, hsa-miR-5692b, hsa-miR-5692c, hsa-miR-5693, hsa-miR-5694, hsa-miR-5695, hsa-miR-5696,
hsa-miR-5697, hsa-miR-5698, hsa-miR-5699-3p, hsa-miR-5699-5p, hsa-miR-570-3p, hsa-miR-570-5p, hsa-miR-5700, hsa-miR-5702, hsa-miR-5703, hsa-miR-5704, hsa-miR-5705, hsa-miR-5706, hsa-miR-5707, hsa-miR-571, hsa-miR-572, hsa-miR-573, hsa-miR-574-3p, hsa-miR-574-5p, hsa-miR-575, hsa-miR-576-3p, hsa-miR-576-5p, hsa-miR-577, hsa-miR-578, hsa-miR-5787, hsa-miR-579-3p,
hsa-miR-580-3p, hsa-miR-580-5p, hsa-miR-581, hsa-miR-582-3p, hsa-miR-582-5p, hsa-miR-583, hsa-miR-584-3p, hsa-miR-584-5p, hsa-miR-585-3p, hsa-miR-586, hsa-miR-587, hsa-miR-588, hsa-miR-589-3p, hsa-miR-589-5p, hsa-miR-590-3p, hsa-miR-590-5p, hsa-miR-592, hsa-miR-593-3p, hsa-miR-593-5p, hsa-miR-595, hsa-miR-596, hsa-miR-597-3p, hsa-miR-597-5p, hsa-miR-598-5p, hsa-miR-599,
hsa-miR-600, hsa-miR-601, hsa-miR-602, hsa-miR-603, hsa-miR-604, hsa-miR-605-3p, hsa-miR-605-5p, hsa-miR-606, hsa-miR-6069, hsa-miR-607, hsa-miR-6071, hsa-miR-6072, hsa-miR-6073, hsa-miR-6074, hsa-miR-6075, hsa-miR-6076, hsa-miR-6077, hsa-miR-6078, hsa-miR-6079, hsa-miR-608, hsa-miR-6081, hsa-miR-6082, hsa-miR-6083, hsa-miR-6085, hsa-miR-6086,
hsa-miR-6088, hsa-miR-6089, hsa-miR-609, hsa-miR-6090, hsa-miR-610, hsa-miR-611, hsa-miR-612, hsa-miR-6124, hsa-miR-6125, hsa-miR-6126, hsa-miR-6127, hsa-miR-6128, hsa-miR-6129, hsa-miR-613, hsa-miR-6130, hsa-miR-6131, hsa-miR-6132, hsa-miR-6133, hsa-miR-6134, hsa-miR-614, hsa-miR-615-3p, hsa-miR-615-5p, hsa-miR-616-5p, hsa-miR-6165, hsa-miR-617,
hsa-miR-618, hsa-miR-619-3p, hsa-miR-619-5p, hsa-miR-620, hsa-miR-621, hsa-miR-622, hsa-miR-623, hsa-miR-624-3p, hsa-miR-624-5p, hsa-miR-625-3p, hsa-miR-625-5p, hsa-miR-626, hsa-miR-627-3p, hsa-miR-627-5p, hsa-miR-628-3p, hsa-miR-628-5p, hsa-miR-629-3p, hsa-miR-629-5p, hsa-miR-630, hsa-miR-631, hsa-miR-632, hsa-miR-633, hsa-miR-634, hsa-miR-635, hsa-miR-636,
hsa-miR-637, hsa-miR-638, hsa-miR-640, hsa-miR-641, hsa-miR-642a-3p, hsa-miR-642a-5p, hsa-miR-642b-3p, hsa-miR-642b-5p, hsa-miR-643, hsa-miR-644a, hsa-miR-645, hsa-miR-646, hsa-miR-647, hsa-miR-648, hsa-miR-649, hsa-miR-6499-3p, hsa-miR-6499-5p, hsa-miR-650, hsa-miR-6500-3p, hsa-miR-6500-5p, hsa-miR-6501-3p, hsa-miR-6501-5p, hsa-miR-6502-3p, hsa-miR-6502-5p, hsa-miR-6504-3p,
hsa-miR-6504-5p, hsa-miR-6505-3p, hsa-miR-6505-5p, hsa-miR-6506-3p, hsa-miR-6506-5p, hsa-miR-6507-3p, hsa-miR-6507-5p, hsa-miR-6508-3p, hsa-miR-6508-5p, hsa-miR-6509-3p, hsa-miR-6509-5p, hsa-miR-651-3p, hsa-miR-651-5p, hsa-miR-6510-3p, hsa-miR-6510-5p, hsa-miR-6511a-3p, hsa-miR-6511a-5p, hsa-miR-6511b-3p, hsa-miR-6511b-5p, hsa-miR-6512-3p, hsa-miR-6512-5p, hsa-miR-6513-3p, hsa-miR-6513-5p, hsa-miR-6514-3p, hsa-miR-6514-5p,
hsa-miR-6515-3p, hsa-miR-6515-5p, hsa-miR-6516-3p, hsa-miR-6516-5p, hsa-miR-652-3p, hsa-miR-652-5p, hsa-miR-653-3p, hsa-miR-653-5p, hsa-miR-654-3p, hsa-miR-654-5p, hsa-miR-655-3p, hsa-miR-655-5p, hsa-miR-656-3p, hsa-miR-656-5p, hsa-miR-657, hsa-miR-658, hsa-miR-659-3p, hsa-miR-660-3p, hsa-miR-660-5p, hsa-miR-661, hsa-miR-662, hsa-miR-663a, hsa-miR-663b, hsa-miR-664a-3p, hsa-miR-664a-5p,
hsa-miR-664b-3p, hsa-miR-664b-5p, hsa-miR-665, hsa-miR-668-3p, hsa-miR-670-3p, hsa-miR-670-5p, hsa-miR-671-3p, hsa-miR-671-5p, hsa-miR-6715a-3p, hsa-miR-6715b-3p, hsa-miR-6715b-5p, hsa-miR-6716-3p, hsa-miR-6716-5p, hsa-miR-6717-5p, hsa-miR-6718-5p, hsa-miR-6719-3p, hsa-miR-6720-3p, hsa-miR-6720-5p, hsa-miR-6721-5p, hsa-miR-6722-3p, hsa-miR-6722-5p, hsa-miR-6724-5p, hsa-miR-6726-3p, hsa-miR-6726-5p, hsa-miR-6727-3p,
hsa-miR-6727-5p, hsa-miR-6728-3p, hsa-miR-6728-5p, hsa-miR-6729-3p, hsa-miR-6729-5p, hsa-miR-6730-3p, hsa-miR-6730-5p, hsa-miR-6731-5p, hsa-miR-6732-3p, hsa-miR-6732-5p, hsa-miR-6733-3p, hsa-miR-6733-5p, hsa-miR-6734-3p, hsa-miR-6734-5p, hsa-miR-6735-3p, hsa-miR-6735-5p, hsa-miR-6736-3p, hsa-miR-6736-5p, hsa-miR-6737-3p, hsa-miR-6737-5p, hsa-miR-6738-3p, hsa-miR-6738-5p, hsa-miR-6739-3p, hsa-miR-6739-5p, hsa-miR-6740-3p,
hsa-miR-6740-5p, hsa-miR-6741-3p, hsa-miR-6741-5p, hsa-miR-6742-3p, hsa-miR-6742-5p, hsa-miR-6743-5p, hsa-miR-6744-3p, hsa-miR-6744-5p, hsa-miR-6745, hsa-miR-6746-5p, hsa-miR-6747-3p, hsa-miR-6747-5p, hsa-miR-6748-3p, hsa-miR-6748-5p, hsa-miR-6749-3p, hsa-miR-675-3p, hsa-miR-675-5p, hsa-miR-6750-3p, hsa-miR-6750-5p, hsa-miR-6751-3p, hsa-miR-6751-5p, hsa-miR-6752-3p, hsa-miR-6752-5p, hsa-miR-6753-3p, hsa-miR-6753-5p,
hsa-miR-6754-3p, hsa-miR-6754-5p, hsa-miR-6755-3p, hsa-miR-6755-5p, hsa-miR-6756-3p, hsa-miR-6756-5p, hsa-miR-6757-3p, hsa-miR-6757-5p, hsa-miR-6758-3p, hsa-miR-6758-5p, hsa-miR-6759-3p, hsa-miR-6759-5p, hsa-miR-676-3p, hsa-miR-676-5p, hsa-miR-6760-3p, hsa-miR-6760-5p, hsa-miR-6761-5p, hsa-miR-6762-3p, hsa-miR-6762-5p, hsa-miR-6763-3p, hsa-miR-6763-5p, hsa-miR-6764-3p, hsa-miR-6764-5p, hsa-miR-6765-3p, hsa-miR-6765-5p,
hsa-miR-6766-3p, hsa-miR-6766-5p, hsa-miR-6767-3p, hsa-miR-6768-3p, hsa-miR-6768-5p, hsa-miR-6769a-3p, hsa-miR-6769a-5p, hsa-miR-6769b-3p, hsa-miR-6769b-5p, hsa-miR-6770-3p, hsa-miR-6770-5p, hsa-miR-6771-3p, hsa-miR-6771-5p, hsa-miR-6772-3p, hsa-miR-6772-5p, hsa-miR-6773-3p, hsa-miR-6773-5p, hsa-miR-6774-5p, hsa-miR-6775-3p, hsa-miR-6775-5p, hsa-miR-6776-3p, hsa-miR-6776-5p, hsa-miR-6777-3p, hsa-miR-6777-5p, hsa-miR-6778-3p,
hsa-miR-6778-5p, hsa-miR-6779-5p, hsa-miR-6780a-3p, hsa-miR-6780a-5p, hsa-miR-6780b-3p, hsa-miR-6780b-5p, hsa-miR-6781-3p, hsa-miR-6781-5p, hsa-miR-6782-3p, hsa-miR-6782-5p, hsa-miR-6783-3p, hsa-miR-6783-5p, hsa-miR-6784-3p, hsa-miR-6784-5p, hsa-miR-6785-5p, hsa-miR-6786-3p, hsa-miR-6787-3p, hsa-miR-6787-5p, hsa-miR-6788-3p, hsa-miR-6788-5p, hsa-miR-6789-3p, hsa-miR-6789-5p, hsa-miR-6790-3p, hsa-miR-6790-5p, hsa-miR-6791-3p,
hsa-miR-6791-5p, hsa-miR-6792-3p, hsa-miR-6792-5p, hsa-miR-6793-3p, hsa-miR-6793-5p, hsa-miR-6794-3p, hsa-miR-6794-5p, hsa-miR-6795-3p, hsa-miR-6795-5p, hsa-miR-6796-3p, hsa-miR-6796-5p, hsa-miR-6797-3p, hsa-miR-6797-5p, hsa-miR-6798-3p, hsa-miR-6798-5p, hsa-miR-6799-3p, hsa-miR-6799-5p, hsa-miR-6800-3p, hsa-miR-6800-5p, hsa-miR-6801-3p, hsa-miR-6801-5p, hsa-miR-6802-3p, hsa-miR-6802-5p, hsa-miR-6803-5p, hsa-miR-6804-3p,
hsa-miR-6804-5p, hsa-miR-6805-3p, hsa-miR-6805-5p, hsa-miR-6806-3p, hsa-miR-6806-5p, hsa-miR-6807-3p, hsa-miR-6807-5p, hsa-miR-6808-3p, hsa-miR-6808-5p, hsa-miR-6809-3p, hsa-miR-6809-5p, hsa-miR-6810-3p, hsa-miR-6810-5p, hsa-miR-6811-3p, hsa-miR-6811-5p, hsa-miR-6812-3p, hsa-miR-6812-5p, hsa-miR-6813-3p, hsa-miR-6813-5p, hsa-miR-6814-3p, hsa-miR-6814-5p, hsa-miR-6815-3p, hsa-miR-6815-5p, hsa-miR-6816-5p, hsa-miR-6817-3p,
hsa-miR-6817-5p, hsa-miR-6818-3p, hsa-miR-6818-5p, hsa-miR-6819-3p, hsa-miR-6819-5p, hsa-miR-6820-3p, hsa-miR-6820-5p, hsa-miR-6821-3p, hsa-miR-6821-5p, hsa-miR-6822-3p, hsa-miR-6822-5p, hsa-miR-6823-3p, hsa-miR-6823-5p, hsa-miR-6824-3p, hsa-miR-6824-5p, hsa-miR-6825-3p, hsa-miR-6825-5p, hsa-miR-6826-3p, hsa-miR-6826-5p, hsa-miR-6827-3p, hsa-miR-6827-5p, hsa-miR-6828-3p, hsa-miR-6828-5p, hsa-miR-6829-3p, hsa-miR-6829-5p,
hsa-miR-6830-3p, hsa-miR-6830-5p, hsa-miR-6831-3p, hsa-miR-6831-5p, hsa-miR-6832-3p, hsa-miR-6832-5p, hsa-miR-6833-3p, hsa-miR-6833-5p, hsa-miR-6834-3p, hsa-miR-6834-5p, hsa-miR-6835-3p, hsa-miR-6835-5p, hsa-miR-6836-3p, hsa-miR-6836-5p, hsa-miR-6837-3p, hsa-miR-6837-5p, hsa-miR-6838-3p, hsa-miR-6838-5p, hsa-miR-6839-3p, hsa-miR-6839-5p, hsa-miR-6840-3p, hsa-miR-6840-5p, hsa-miR-6841-3p, hsa-miR-6842-3p, hsa-miR-6842-5p,
hsa-miR-6843-3p, hsa-miR-6844, hsa-miR-6845-3p, hsa-miR-6845-5p, hsa-miR-6846-3p, hsa-miR-6846-5p, hsa-miR-6847-3p, hsa-miR-6847-5p, hsa-miR-6848-3p, hsa-miR-6848-5p, hsa-miR-6849-3p, hsa-miR-6850-3p, hsa-miR-6851-3p, hsa-miR-6851-5p, hsa-miR-6852-3p, hsa-miR-6852-5p, hsa-miR-6853-3p, hsa-miR-6853-5p, hsa-miR-6854-5p, hsa-miR-6855-3p, hsa-miR-6855-5p, hsa-miR-6856-3p, hsa-miR-6856-5p, hsa-miR-6857-3p, hsa-miR-6857-5p,
hsa-miR-6858-3p, hsa-miR-6858-5p, hsa-miR-6859-3p, hsa-miR-6859-5p, hsa-miR-6860, hsa-miR-6861-3p, hsa-miR-6861-5p, hsa-miR-6862-3p, hsa-miR-6862-5p, hsa-miR-6864-3p, hsa-miR-6864-5p, hsa-miR-6865-3p, hsa-miR-6865-5p, hsa-miR-6866-3p, hsa-miR-6866-5p, hsa-miR-6867-3p, hsa-miR-6867-5p, hsa-miR-6868-3p, hsa-miR-6868-5p, hsa-miR-6869-3p, hsa-miR-6869-5p, hsa-miR-6870-3p, hsa-miR-6870-5p, hsa-miR-6871-3p, hsa-miR-6871-5p,
hsa-miR-6872-3p, hsa-miR-6872-5p, hsa-miR-6873-3p, hsa-miR-6873-5p, hsa-miR-6874-3p, hsa-miR-6874-5p, hsa-miR-6875-3p, hsa-miR-6875-5p, hsa-miR-6876-3p, hsa-miR-6876-5p, hsa-miR-6877-3p, hsa-miR-6877-5p, hsa-miR-6878-3p, hsa-miR-6878-5p, hsa-miR-6879-3p, hsa-miR-6879-5p, hsa-miR-6880-3p, hsa-miR-6880-5p, hsa-miR-6881-3p, hsa-miR-6882-3p, hsa-miR-6882-5p, hsa-miR-6883-3p, hsa-miR-6883-5p, hsa-miR-6884-3p, hsa-miR-6884-5p,
hsa-miR-6885-3p, hsa-miR-6885-5p, hsa-miR-6886-3p, hsa-miR-6887-3p, hsa-miR-6887-5p, hsa-miR-6888-3p, hsa-miR-6888-5p, hsa-miR-6889-3p, hsa-miR-6889-5p, hsa-miR-6890-3p, hsa-miR-6890-5p, hsa-miR-6891-3p, hsa-miR-6891-5p, hsa-miR-6892-3p, hsa-miR-6893-3p, hsa-miR-6893-5p, hsa-miR-6894-3p, hsa-miR-6894-5p, hsa-miR-6895-3p, hsa-miR-6895-5p, hsa-miR-7-1-3p, hsa-miR-7-2-3p, hsa-miR-7-5p, hsa-miR-708-3p, hsa-miR-708-5p,
hsa-miR-7106-3p, hsa-miR-7106-5p, hsa-miR-7107-3p, hsa-miR-7107-5p, hsa-miR-7108-3p, hsa-miR-7108-5p, hsa-miR-7109-3p, hsa-miR-7109-5p, hsa-miR-711, hsa-miR-7110-3p, hsa-miR-7110-5p, hsa-miR-7111-3p, hsa-miR-7111-5p, hsa-miR-7112-3p, hsa-miR-7112-5p, hsa-miR-7113-3p, hsa-miR-7113-5p, hsa-miR-7114-3p, hsa-miR-7114-5p, hsa-miR-7150, hsa-miR-7151-3p, hsa-miR-7151-5p, hsa-miR-7152-3p, hsa-miR-7152-5p, hsa-miR-7153-3p,
hsa-miR-7153-5p, hsa-miR-7154-3p, hsa-miR-7154-5p, hsa-miR-7155-3p, hsa-miR-7155-5p, hsa-miR-7156-3p, hsa-miR-7156-5p, hsa-miR-7157-3p, hsa-miR-7157-5p, hsa-miR-7158-3p, hsa-miR-7158-5p, hsa-miR-7159-3p, hsa-miR-7159-5p, hsa-miR-7160-3p, hsa-miR-7160-5p, hsa-miR-7161-3p, hsa-miR-7161-5p, hsa-miR-7162-3p, hsa-miR-7162-5p, hsa-miR-744-3p, hsa-miR-744-5p, hsa-miR-7515, hsa-miR-758-3p, hsa-miR-758-5p, hsa-miR-759,
hsa-miR-760, hsa-miR-761, hsa-miR-762, hsa-miR-764, hsa-miR-765, hsa-miR-766-3p, hsa-miR-766-5p, hsa-miR-767-3p, hsa-miR-767-5p, hsa-miR-769-3p, hsa-miR-769-5p, hsa-miR-770-5p, hsa-miR-7702, hsa-miR-7703, hsa-miR-7704, hsa-miR-7705, hsa-miR-7843-3p, hsa-miR-7843-5p, hsa-miR-7844-5p, hsa-miR-7845-5p, hsa-miR-7846-3p, hsa-miR-7847-3p, hsa-miR-7848-3p, hsa-miR-7849-3p, hsa-miR-7850-5p,
hsa-miR-7851-3p, hsa-miR-7852-3p, hsa-miR-7853-5p, hsa-miR-7854-3p, hsa-miR-7855-5p, hsa-miR-7856-5p, hsa-miR-7973, hsa-miR-7974, hsa-miR-7975, hsa-miR-7976, hsa-miR-7977, hsa-miR-7978, hsa-miR-802, hsa-miR-8052, hsa-miR-8053, hsa-miR-8054, hsa-miR-8055, hsa-miR-8056, hsa-miR-8057, hsa-miR-8059, hsa-miR-8060, hsa-miR-8061, hsa-miR-8062, hsa-miR-8063, hsa-miR-8064,
hsa-miR-8065, hsa-miR-8066, hsa-miR-8067, hsa-miR-8068, hsa-miR-8069, hsa-miR-8070, hsa-miR-8071, hsa-miR-8072, hsa-miR-8073, hsa-miR-8075, hsa-miR-8076, hsa-miR-8077, hsa-miR-8078, hsa-miR-8079, hsa-miR-8080, hsa-miR-8081, hsa-miR-8082, hsa-miR-8083, hsa-miR-8084, hsa-miR-8085, hsa-miR-8086, hsa-miR-8087, hsa-miR-8088, hsa-miR-8089, hsa-miR-8485,
hsa-miR-873-3p, hsa-miR-873-5p, hsa-miR-874-3p, hsa-miR-874-5p, hsa-miR-875-3p, hsa-miR-876-3p, hsa-miR-876-5p, hsa-miR-877-3p, hsa-miR-877-5p, hsa-miR-885-3p, hsa-miR-885-5p, hsa-miR-887-3p, hsa-miR-887-5p, hsa-miR-888-3p, hsa-miR-888-5p, hsa-miR-889-3p, hsa-miR-890, hsa-miR-891a-3p, hsa-miR-891a-5p, hsa-miR-891b, hsa-miR-892a, hsa-miR-892b, hsa-miR-892c-3p, hsa-miR-892c-5p, hsa-miR-9-3p,
hsa-miR-9-5p, hsa-miR-920, hsa-miR-921, hsa-miR-922, hsa-miR-924, hsa-miR-92a-1-5p, hsa-miR-92a-2-5p, hsa-miR-92a-3p, hsa-miR-92b-3p, hsa-miR-92b-5p, hsa-miR-93-3p, hsa-miR-93-5p, hsa-miR-933, hsa-miR-934, hsa-miR-935, hsa-miR-936, hsa-miR-937-5p, hsa-miR-938, hsa-miR-939-3p, hsa-miR-939-5p, hsa-miR-940, hsa-miR-941, hsa-miR-942-3p, hsa-miR-942-5p, hsa-miR-943,
hsa-miR-944, hsa-miR-95-3p, hsa-miR-95-5p, hsa-miR-9500, hsa-miR-96-3p, hsa-miR-96-5p, hsa-miR-98-3p, hsa-miR-98-5p, hsa-miR-99a-5p, hsa-miR-99b-3p, hsa-miR-99b-5p

microRNA set: endoplasmic reticulum (GO:0005783)
